Transcription factor: Spi1 (Spi-1 proto-oncogene)
Species: Mus musculus
Database: TransmiR v3, ChIP-seq

Level 1: binding at a predicted promoter (490):
mmu-mir-497b, mmu-mir-326, mmu-mir-153, mmu-mir-5128, mmu-mir-1900, mmu-mir-5112, mmu-mir-7059, mmu-mir-7686, mmu-mir-6398, mmu-mir-1902, mmu-mir-208a, mmu-mir-762, mmu-mir-7025, mmu-mir-10b, mmu-mir-6963, mmu-mir-3079, mmu-mir-1271, mmu-mir-328, mmu-mir-9-3, mmu-mir-126b, mmu-mir-6987, mmu-mir-7685, mmu-mir-8109, mmu-mir-1897, mmu-mir-3960,
mmu-mir-6945, mmu-mir-3074-2, mmu-mir-1945, mmu-mir-451b, mmu-let-7j, mmu-mir-12186, mmu-mir-669a-5, mmu-mir-6944, mmu-mir-5627, mmu-mir-17, mmu-mir-669a-4, mmu-mir-467a-4, mmu-mir-16-2, mmu-mir-1941, mmu-mir-467b, mmu-mir-486a, mmu-mir-190b, mmu-mir-466o, mmu-mir-7225, mmu-mir-6381, mmu-mir-125b-1, mmu-mir-669a-11, mmu-mir-6414, mmu-mir-129b, mmu-mir-297a-4,
mmu-mir-3097, mmu-mir-7118, mmu-mir-6361, mmu-mir-344h-1, mmu-mir-212, mmu-mir-12188, mmu-mir-1946a, mmu-mir-12202, mmu-mir-6926, mmu-mir-7229, mmu-mir-669e, mmu-mir-7232, mmu-mir-92a-2, mmu-mir-466p, mmu-mir-9b-2, mmu-mir-467c, mmu-mir-3092, mmu-mir-7688, mmu-mir-8120, mmu-mir-12201, mmu-mir-6397, mmu-mir-6405, mmu-mir-6236, mmu-mir-497a, mmu-mir-6383,
mmu-mir-7654, mmu-mir-12197, mmu-mir-467a-5, mmu-mir-466b-6, mmu-mir-7117, mmu-mir-669j, mmu-mir-592, mmu-mir-7094-2, mmu-mir-6928, mmu-mir-6902, mmu-mir-1906-2, mmu-let-7f-1, mmu-mir-6939, mmu-mir-466f-2, mmu-mir-20a, mmu-mir-3102, mmu-mir-363, mmu-mir-133b, mmu-mir-7044, mmu-mir-3110, mmu-mir-6394, mmu-mir-6538, mmu-mir-12182, mmu-mir-670, mmu-mir-3080,
mmu-mir-1962, mmu-mir-6366, mmu-mir-350, mmu-mir-218-1, mmu-mir-5136, mmu-mir-378c, mmu-mir-467a-1, mmu-mir-374c, mmu-mir-6919, mmu-mir-7221, mmu-mir-532, mmu-mir-3067, mmu-mir-466b-5, mmu-mir-3087, mmu-mir-6978, mmu-mir-378a, mmu-mir-3470a, mmu-mir-466f-1, mmu-mir-7056, mmu-mir-1981, mmu-mir-466d, mmu-mir-30f, mmu-mir-688, mmu-mir-466b-4, mmu-mir-5134,
mmu-mir-6896, mmu-mir-142b, mmu-mir-1a-2, mmu-mir-7233, mmu-mir-7227, mmu-mir-107, mmu-mir-6401, mmu-mir-467a-10, mmu-mir-669m-1, mmu-mir-10a, mmu-mir-297a-2, mmu-mir-6353, mmu-mir-5104b, mmu-mir-124-3, mmu-mir-2136, mmu-mir-676, mmu-mir-692-3, mmu-mir-12191, mmu-mir-5119, mmu-mir-152, mmu-mir-204, mmu-mir-12206, mmu-mir-5709, mmu-mir-488, mmu-mir-466m,
mmu-mir-3968, mmu-mir-3062, mmu-mir-6941, mmu-mir-3063, mmu-mir-7042, mmu-mir-466l, mmu-mir-200c, mmu-mir-434, mmu-mir-6923, mmu-mir-12187, mmu-mir-1892, mmu-mir-7222, mmu-mir-193b, mmu-mir-5622, mmu-mir-12181, mmu-mir-760, mmu-mir-804, mmu-mir-6360, mmu-mir-6769b, mmu-mir-297a-3, mmu-mir-3085, mmu-mir-8116, mmu-mir-7066, mmu-mir-6909, mmu-mir-7681,
mmu-mir-669a-10, mmu-mir-669m-2, mmu-mir-669a-3, mmu-mir-7662, mmu-mir-6392, mmu-mir-6927, mmu-mir-449b, mmu-mir-206, mmu-mir-8099-2, mmu-mir-6924, mmu-mir-6380, mmu-mir-19b-1, mmu-mir-1933, mmu-mir-455, mmu-mir-7007, mmu-mir-7008, mmu-mir-12178, mmu-mir-6957, mmu-mir-707, mmu-mir-466j, mmu-mir-500, mmu-mir-677, mmu-mir-21c, mmu-mir-146b, mmu-mir-432,
mmu-mir-3086, mmu-mir-188, mmu-mir-496b, mmu-mir-466e, mmu-mir-3471-2, mmu-mir-770, mmu-mir-467a-3, mmu-mir-7077, mmu-mir-106a, mmu-mir-6417, mmu-mir-1946b, mmu-mir-6409, mmu-mir-335, mmu-mir-669o, mmu-mir-449c, mmu-mir-674, mmu-mir-7078, mmu-mir-466c-1, mmu-mir-344-1, mmu-mir-1970b, mmu-mir-3058, mmu-mir-187, mmu-mir-7664, mmu-mir-1953, mmu-mir-135a-1,
mmu-mir-7041, mmu-mir-7000, mmu-mir-6368, mmu-mir-431, mmu-mir-8100, mmu-mir-767, mmu-mir-365-2, mmu-mir-18b, mmu-mir-6972, mmu-mir-669p-2, mmu-mir-5129, mmu-mir-292b, mmu-mir-501, mmu-mir-1948, mmu-mir-3535, mmu-mir-34a, mmu-mir-12183, mmu-mir-103-2, mmu-mir-340, mmu-mir-6934, mmu-mir-467a-8, mmu-mir-6412, mmu-mir-205, mmu-mir-669i, mmu-mir-5620,
mmu-mir-1968, mmu-mir-6916, mmu-mir-7036b, mmu-mir-12205, mmu-mir-6965, mmu-mir-6339, mmu-mir-3057, mmu-mir-6241, mmu-mir-3100, mmu-mir-346, mmu-mir-598, mmu-mir-12198, mmu-mir-185, mmu-mir-467e, mmu-mir-1963, mmu-mir-3065, mmu-mir-6481, mmu-mir-127, mmu-mir-141, mmu-mir-130c, mmu-mir-12200, mmu-mir-7014, mmu-mir-708, mmu-mir-19a, mmu-mir-7223,
mmu-let-7a-1, mmu-mir-874, mmu-mir-344c, mmu-mir-3473b, mmu-mir-6938, mmu-mir-466g, mmu-mir-6993, mmu-mir-9-1, mmu-mir-6977, mmu-mir-365-1, mmu-mir-219a-1, mmu-mir-23a, mmu-mir-1904, mmu-mir-669a-7, mmu-mir-23b, mmu-mir-20b, mmu-mir-3088, mmu-mir-433, mmu-mir-669k, mmu-mir-8099-1, mmu-mir-132, mmu-mir-466b-2, mmu-mir-12180, mmu-mir-582, mmu-mir-673,
mmu-mir-504, mmu-mir-1906-1, mmu-mir-7658, mmu-mir-5103, mmu-mir-690, mmu-mir-6996, mmu-mir-695, mmu-mir-30c-1, mmu-mir-19b-2, mmu-mir-203, mmu-mir-344h-2, mmu-mir-12193, mmu-mir-7237, mmu-mir-3076, mmu-mir-1668, mmu-mir-466b-3, mmu-mir-680-3, mmu-mir-138-2, mmu-mir-3969, mmu-mir-711, mmu-mir-3093, mmu-mir-136, mmu-mir-2137, mmu-mir-5100, mmu-mir-6391,
mmu-mir-9769, mmu-mir-467a-9, mmu-mir-7660, mmu-mir-12189, mmu-mir-1970c, mmu-mir-344e, mmu-mir-202, mmu-mir-101a, mmu-mir-7678, mmu-mir-1928, mmu-mir-6388, mmu-mir-297c, mmu-mir-101c, mmu-mir-466h, mmu-mir-375, mmu-mir-718, mmu-mir-6995, mmu-mir-466b-8, mmu-mir-6546, mmu-mir-126a, mmu-mir-6539, mmu-mir-193a, mmu-mir-505, mmu-mir-484, mmu-mir-6369,
mmu-mir-27a, mmu-mir-15b, mmu-mir-128-2, mmu-mir-599, mmu-let-7i, mmu-mir-7085, mmu-mir-1956, mmu-mir-669a-12, mmu-mir-7236, mmu-mir-344b, mmu-mir-92a-1, mmu-mir-1932, mmu-mir-6399, mmu-mir-466c-2, mmu-mir-669a-2, mmu-mir-802, mmu-mir-24-1, mmu-mir-7211, mmu-mir-6943, mmu-mir-338, mmu-mir-721, mmu-mir-466b-1, mmu-mir-468, mmu-mir-467d, mmu-mir-12196,
mmu-mir-669h, mmu-mir-6346, mmu-mir-8105, mmu-mir-466c-3, mmu-mir-669g, mmu-mir-331, mmu-mir-6404, mmu-mir-3971, mmu-mir-6347, mmu-mir-362, mmu-mir-105, mmu-mir-12194, mmu-mir-9b-1, mmu-mir-129-2, mmu-mir-7226, mmu-mir-467a-7, mmu-mir-8091, mmu-mir-195a, mmu-mir-3094, mmu-mir-486b, mmu-mir-8113, mmu-mir-7086, mmu-mir-1901, mmu-mir-669d-2, mmu-mir-6981,
mmu-mir-5131, mmu-mir-6374, mmu-mir-6901, mmu-mir-5623, mmu-mir-290b, mmu-mir-194-2, mmu-mir-27b, mmu-mir-6910, mmu-mir-3060, mmu-mir-6367, mmu-mir-6416, mmu-mir-199a-1, mmu-mir-12192, mmu-mir-18a, mmu-mir-2861, mmu-mir-9718, mmu-mir-192, mmu-mir-1907, mmu-mir-490, mmu-mir-3104, mmu-mir-5135, mmu-mir-6413, mmu-mir-669l, mmu-mir-24-2, mmu-mir-12184,
mmu-mir-3965, mmu-mir-6935, mmu-mir-3083b, mmu-mir-7671, mmu-mir-3089, mmu-mir-466b-7, mmu-mir-6362, mmu-mir-8096, mmu-mir-6340, mmu-mir-7005, mmu-mir-6345, mmu-mir-344d-3, mmu-mir-875, mmu-mir-669c, mmu-mir-7578, mmu-mir-1931, mmu-mir-669d, mmu-mir-466a, mmu-mir-6973b, mmu-mir-467a-6, mmu-mir-28b, mmu-mir-3547, mmu-mir-34b, mmu-mir-5626, mmu-mir-467a-2,
mmu-mir-12190, mmu-mir-669a-1, mmu-mir-12185, mmu-mir-669f, mmu-mir-669a-6, mmu-mir-1893, mmu-mir-449a, mmu-mir-133a-1, mmu-mir-30e, mmu-mir-6953, mmu-mir-3105, mmu-mir-680-1, mmu-mir-744, mmu-mir-151, mmu-mir-669a-9, mmu-mir-7063, mmu-mir-669p-1, mmu-mir-483, mmu-mir-297b, mmu-mir-3108, mmu-mir-8111, mmu-mir-7080, mmu-mir-6386, mmu-mir-6904, mmu-mir-34c,
mmu-mir-7673, mmu-mir-196a-2, mmu-mir-466f-3, mmu-mir-6349, mmu-let-7d, mmu-mir-7240, mmu-mir-669a-8, mmu-mir-7216, mmu-mir-466n, mmu-mir-1231, mmu-mir-6376, mmu-mir-7045, mmu-mir-669b, mmu-mir-713, mmu-mir-26a-1

Level 2: binding at a promoter supported by high-throughput data (391):
mmu-let-7a-2, mmu-let-7c-1, mmu-let-7e, mmu-let-7f-2, mmu-let-7g, mmu-mir-100, mmu-mir-101b, mmu-mir-103-1, mmu-mir-106b, mmu-mir-1190, mmu-mir-1191a, mmu-mir-1192, mmu-mir-1198, mmu-mir-124-1, mmu-mir-1249, mmu-mir-125a, mmu-mir-125b-2, mmu-mir-128-1, mmu-mir-1291, mmu-mir-1306, mmu-mir-139, mmu-mir-140, mmu-mir-142a, mmu-mir-146a, mmu-mir-148a,
mmu-mir-148b, mmu-mir-150, mmu-mir-155, mmu-mir-15a, mmu-mir-16-1, mmu-mir-181a-1, mmu-mir-181a-2, mmu-mir-181b-1, mmu-mir-181b-2, mmu-mir-182, mmu-mir-183, mmu-mir-1839, mmu-mir-1843a, mmu-mir-1843b, mmu-mir-186, mmu-mir-1894, mmu-mir-1896, mmu-mir-1898, mmu-mir-1903, mmu-mir-191, mmu-mir-1927, mmu-mir-1929, mmu-mir-1930, mmu-mir-1934, mmu-mir-1936,
mmu-mir-1938, mmu-mir-1942, mmu-mir-1947, mmu-mir-1950, mmu-mir-1951, mmu-mir-1954, mmu-mir-1955, mmu-mir-1957a, mmu-mir-1958, mmu-mir-1960, mmu-mir-1964, mmu-mir-1966, mmu-mir-1967, mmu-mir-1982, mmu-mir-1983, mmu-mir-199a-2, mmu-mir-199b, mmu-mir-1b, mmu-mir-207, mmu-mir-210, mmu-mir-214, mmu-mir-219b, mmu-mir-219c, mmu-mir-21a, mmu-mir-22,
mmu-mir-223, mmu-mir-25, mmu-mir-26a-2, mmu-mir-26b, mmu-mir-28a, mmu-mir-29a, mmu-mir-29b-1, mmu-mir-29b-2, mmu-mir-29c, mmu-mir-301a, mmu-mir-3061, mmu-mir-3064, mmu-mir-3066, mmu-mir-3068, mmu-mir-3069, mmu-mir-3075, mmu-mir-3077, mmu-mir-3078, mmu-mir-3081, mmu-mir-3082, mmu-mir-3084-1, mmu-mir-3084-2, mmu-mir-3091, mmu-mir-3095, mmu-mir-3098,
mmu-mir-30d, mmu-mir-3101, mmu-mir-3103, mmu-mir-3109, mmu-mir-3112, mmu-mir-3113, mmu-mir-3154, mmu-mir-32, mmu-mir-320, mmu-mir-322, mmu-mir-324, mmu-mir-33, mmu-mir-330, mmu-mir-339, mmu-mir-342, mmu-mir-343, mmu-mir-345, mmu-mir-3473d, mmu-mir-3473e, mmu-mir-3473f, mmu-mir-3473g, mmu-mir-3474, mmu-mir-351, mmu-mir-3569, mmu-mir-3572,
mmu-mir-361, mmu-mir-3618, mmu-mir-3620, mmu-mir-423, mmu-mir-425, mmu-mir-450a-1, mmu-mir-450a-2, mmu-mir-450b, mmu-mir-466q, mmu-mir-491, mmu-mir-503, mmu-mir-5046, mmu-mir-5098, mmu-mir-5101, mmu-mir-5104, mmu-mir-5106, mmu-mir-5107, mmu-mir-511, mmu-mir-5113, mmu-mir-5114, mmu-mir-5116, mmu-mir-5121, mmu-mir-5122, mmu-mir-5123, mmu-mir-5124a,
mmu-mir-5125, mmu-mir-5130, mmu-mir-5132, mmu-mir-5133, mmu-mir-542, mmu-mir-546, mmu-mir-5616, mmu-mir-5617, mmu-mir-5618, mmu-mir-5619, mmu-mir-5621, mmu-mir-5624, mmu-mir-5625, mmu-mir-568, mmu-mir-6335, mmu-mir-6359, mmu-mir-6371, mmu-mir-6387, mmu-mir-6400, mmu-mir-6402, mmu-mir-6403, mmu-mir-6407, mmu-mir-6418, mmu-mir-6516, mmu-mir-652,
mmu-mir-6541, mmu-mir-664, mmu-mir-671, mmu-mir-678, mmu-mir-681, mmu-mir-682, mmu-mir-686, mmu-mir-687, mmu-mir-6897, mmu-mir-6898, mmu-mir-6899, mmu-mir-6900, mmu-mir-6903, mmu-mir-6905, mmu-mir-6907, mmu-mir-6908, mmu-mir-6911, mmu-mir-6912, mmu-mir-6913, mmu-mir-6914, mmu-mir-6915, mmu-mir-6917, mmu-mir-6918, mmu-mir-692-1, mmu-mir-6920,
mmu-mir-6921, mmu-mir-6922, mmu-mir-6929, mmu-mir-693, mmu-mir-6930, mmu-mir-6931, mmu-mir-6932, mmu-mir-6933, mmu-mir-6936, mmu-mir-6937, mmu-mir-6942, mmu-mir-6946, mmu-mir-6947, mmu-mir-6948, mmu-mir-6949, mmu-mir-6951, mmu-mir-6952, mmu-mir-6954, mmu-mir-6955, mmu-mir-6956, mmu-mir-6958, mmu-mir-6959, mmu-mir-6960, mmu-mir-6961, mmu-mir-6962,
mmu-mir-6964, mmu-mir-6966, mmu-mir-6967-1, mmu-mir-6967-2, mmu-mir-6968, mmu-mir-697, mmu-mir-6970, mmu-mir-6971, mmu-mir-6973a, mmu-mir-6974, mmu-mir-6975, mmu-mir-6976, mmu-mir-6979, mmu-mir-698, mmu-mir-6980, mmu-mir-6982, mmu-mir-6983, mmu-mir-6984, mmu-mir-6986, mmu-mir-6989, mmu-mir-6990, mmu-mir-6992, mmu-mir-6994, mmu-mir-6997, mmu-mir-6998,
mmu-mir-6999, mmu-mir-700, mmu-mir-7001, mmu-mir-7002, mmu-mir-7003, mmu-mir-7009, mmu-mir-701, mmu-mir-7011, mmu-mir-7012, mmu-mir-7013, mmu-mir-7015, mmu-mir-7016, mmu-mir-7017, mmu-mir-7018, mmu-mir-7019, mmu-mir-702, mmu-mir-7020, mmu-mir-7021, mmu-mir-7022, mmu-mir-7023, mmu-mir-7024, mmu-mir-7026, mmu-mir-7027, mmu-mir-7028, mmu-mir-7029,
mmu-mir-7030, mmu-mir-7031, mmu-mir-7032, mmu-mir-7033, mmu-mir-7034, mmu-mir-7036a, mmu-mir-7037, mmu-mir-7038, mmu-mir-7039, mmu-mir-704, mmu-mir-7040, mmu-mir-7046, mmu-mir-7047, mmu-mir-7048, mmu-mir-7049, mmu-mir-705, mmu-mir-7050, mmu-mir-7051, mmu-mir-7052, mmu-mir-7053, mmu-mir-7054, mmu-mir-7057, mmu-mir-7058, mmu-mir-706, mmu-mir-7060,
mmu-mir-7061, mmu-mir-7062, mmu-mir-7064, mmu-mir-7065, mmu-mir-7067, mmu-mir-7068, mmu-mir-7069, mmu-mir-7073, mmu-mir-7074, mmu-mir-7075, mmu-mir-7079, mmu-mir-7081, mmu-mir-7082, mmu-mir-7083, mmu-mir-7084, mmu-mir-7087, mmu-mir-7088, mmu-mir-7089, mmu-mir-709, mmu-mir-7090, mmu-mir-7091, mmu-mir-7092, mmu-mir-7093, mmu-mir-7115, mmu-mir-7116,
mmu-mir-7119, mmu-mir-719, mmu-mir-7212, mmu-mir-7213, mmu-mir-7219, mmu-mir-7220, mmu-mir-7224, mmu-mir-7235, mmu-mir-761, mmu-mir-7646, mmu-mir-7647, mmu-mir-7648, mmu-mir-7649, mmu-mir-7650, mmu-mir-7651, mmu-mir-7652, mmu-mir-7653, mmu-mir-7655, mmu-mir-7656, mmu-mir-7657, mmu-mir-7659, mmu-mir-7661, mmu-mir-7663, mmu-mir-7665, mmu-mir-7666,
mmu-mir-7667, mmu-mir-7668, mmu-mir-7669, mmu-mir-7670, mmu-mir-7672, mmu-mir-7674, mmu-mir-7675, mmu-mir-7676-1, mmu-mir-7676-2, mmu-mir-7677, mmu-mir-7679, mmu-mir-7682, mmu-mir-7683, mmu-mir-7687, mmu-mir-7a-1, mmu-mir-8090, mmu-mir-8092, mmu-mir-8093, mmu-mir-8094, mmu-mir-8095, mmu-mir-8097, mmu-mir-8098, mmu-mir-8101, mmu-mir-8102, mmu-mir-8103,
mmu-mir-8104, mmu-mir-8106, mmu-mir-8107, mmu-mir-8108, mmu-mir-8112, mmu-mir-8114, mmu-mir-8115, mmu-mir-8118, mmu-mir-8119, mmu-mir-872, mmu-mir-877, mmu-mir-93, mmu-mir-96, mmu-mir-98, mmu-mir-99a, mmu-mir-99b
